# Citalopram Action Pathway

Organism: Rattus norvegicus
Source: PathWhiz, Enrichment Map gene sets
Note: members projected from human orthologs

Genes (32):
- Adra1a (adrenoceptor alpha 1A)
- Aox1 (aldehyde oxidase 1)
- Atp1a1 (ATPase Na+/K+ transporting subunit alpha 1)
- Atp1a2 (ATPase Na+/K+ transporting subunit alpha 2)
- Atp1a3 (ATPase Na+/K+ transporting subunit alpha 3)
- Atp1a4 (ATPase Na+/K+ transporting subunit alpha 4)
- Atp1b1 (ATPase Na+/K+ transporting subunit beta 1)
- Atp1b2 (ATPase Na+/K+ transporting subunit beta 2)
- Atp1b3 (ATPase Na+/K+ transporting subunit beta 3)
- Cacna1a (calcium voltage-gated channel subunit alpha1 A)
- Cacna2d2 (calcium voltage-gated channel auxiliary subunit alpha2delta 2)
- Cacnb1 (calcium voltage-gated channel auxiliary subunit beta 1)
- Chrna4 (cholinergic receptor nicotinic alpha 4 subunit)
- Chrnb2 (cholinergic receptor nicotinic beta 2 subunit)
- Cyp2d4 (cytochrome P450, family 2, subfamily d, polypeptide 4)
- Cyp3a9 (cytochrome P450, family 3, subfamily a, polypeptide 9)
- Drd1 (dopamine receptor D1)
- Fxyd2 (FXYD domain-containing ion transport regulator 2)
- Grin1 (glutamate ionotropic receptor NMDA type subunit 1)
- Grin2a (glutamate ionotropic receptor NMDA type subunit 2A)
- Htr1a (5-hydroxytryptamine receptor 1A)
- Kcnd2 (potassium voltage-gated channel subfamily D member 2)
- Maoa (monoamine oxidase A)
- Maob (monoamine oxidase B)
- Oprm1 (opioid receptor, mu 1)
- Pcsk2 (proprotein convertase subtilisin/kexin type 2)
- Pomc (proopiomelanocortin)
- Scn10a (sodium voltage-gated channel alpha subunit 10)
- Scn1b (sodium voltage-gated channel beta subunit 1)
- Slc6a2 (solute carrier family 6 member 2)
- Slc6a3 (solute carrier family 6 member 3)
- Slc6a4 (solute carrier family 6 member 4)

Identifier: PW000426
